# TG(20:3n6/24:1(15Z)/20:4(5Z,8Z,11Z,14Z))

Organism: Homo sapiens
Source: Harmonizome dataset HMDB Metabolites of Enzymes
Set type: metabolite
Association: protein-metabolite associations by manual literature curation
Measurement: association by literature curation

Genes (34):
- LIPA (lipase A, lysosomal acid type)
- APOB (apolipoprotein B)
- MOGAT1 (monoacylglycerol O-acyltransferase 1)
- PNLIPRP2 (pancreatic lipase related protein 2 (gene/pseudogene))
- CPT1B (carnitine palmitoyltransferase 1B)
- PNPLA4 (patatin like domain 4, phospholipase and triacylglycerol lipase)
- LPL (lipoprotein lipase)
- CPT2 (carnitine palmitoyltransferase 2)
- PNLIPRP1 (pancreatic lipase related protein 1)
- MGLL (monoglyceride lipase)
- MOGAT2 (monoacylglycerol O-acyltransferase 2)
- CPT1A (carnitine palmitoyltransferase 1A)
- APOE (apolipoprotein E)
- APOC3 (apolipoprotein C3)
- LIPE (lipase E, hormone sensitive type)
- LIPC (lipase C, hepatic type)
- PLB1 (phospholipase B1)
- CEL (carboxyl ester lipase)
- LIPF (lipase F, gastric type)
- DGAT2 (diacylglycerol O-acyltransferase 2)
- APOA4 (apolipoprotein A4)
- MOGAT3 (monoacylglycerol O-acyltransferase 3)
- DGAT1 (diacylglycerol O-acyltransferase 1)
- CD36 (CD36 molecule (CD36 blood group))
- CETP (cholesteryl ester transfer protein)
- PNPLA3 (patatin like domain 3, 1-acylglycerol-3-phosphate O-acyltransferase)
- APOA5 (apolipoprotein A5)
- LIPG (lipase G, endothelial type)
- SLC27A1 (solute carrier family 27 member 1)
- PNLIP (pancreatic lipase)
- MTTP (microsomal triglyceride transfer protein)
- APOA1 (apolipoprotein A1)
- P4HB (prolyl 4-hydroxylase subunit beta)
- CES1 (carboxylesterase 1)

Link: http://www.hmdb.ca/metabolites/HMDB53822
